GO term: actomyosin
Species: Homo sapiens
Database: Gene Ontology annotations
Description: Any complex of actin, myosin, and accessory proteins.
Identifier: GO:0042641
Synonyms: actomyosin complex; actomyosin structure
Parent terms: is a cellular anatomical structure; part of actin cytoskeleton
Child terms with annotated genes: stress fiber (85)
Aspect: cellular component
Evidence codes: IBA biological aspect of ancestor; IDA direct assay; IEA electronic annotation; ISS sequence or structural similarity; NAS non-traceable author statement

Genes annotated directly (10):
- CDC42BPA (CDC42 binding protein kinase alpha): is active in, IBA | located in, IDA PMID:18854160
- CDC42BPB (CDC42 binding protein kinase beta): is active in, IBA | located in, IDA PMID:18854160; IEA
- DBN1 (drebrin 1): located in, NAS PMID:12761245
- KAT2B (lysine acetyltransferase 2B): located in, IEA
- MYH10 (myosin heavy chain 10): located in, IDA PMID:24072716; IEA
- MYH14 (myosin heavy chain 14): located in, IDA PMID:24072716; IEA
- MYH9 (myosin heavy chain 9): located in, IDA PMID:24072716
- MYO18A (myosin XVIIIA): located in, IDA PMID:18854160
- PDCD6IP (programmed cell death 6 interacting protein): located in, ISS
- STX1A (syntaxin 1A): located in, IEA

Further genes annotated to more specific terms (82):
DCTN4 CALD1 DST AMOT MYL9 MICALL2 TPM3 XIRP1 SORBS1 PDLIM7 VANGL2 MYH6 LPP CORO1B LIMA1 GAS2L1 SHROOM4 ACTN1 FBLIM1 SYNPO DIXDC1 CNN2 TPM4 BAG3 SYNPO2
TLNRD1 ASB2 SH2B2 ACTN4 LDB3 TPM1 DAAM1 SEPTIN11 ACTA1 SEPTIN9 GAS2L2 MYL12B AFAP1L1 PPP1R12C LUZP1 PDLIM2 FHL3 PALLD NEBL EVL SIPA1L3 BLOC1S6 LCP1 ZYX FAM107A
ACTA2 MST1R SEPTIN7 FLNB PPP1R12B CYBA XIRP2 PDLIM1 PXN MYH7 GAS2 FSCN1 RAI14 PRICKLE4 SEPTIN12 PDLIM4 PGM5 PPP1R12A PDLIM5 PDLIM3 CTTNBP2NL PTK2 AFAP1 LIMCH1 FHOD1
MYLK ABLIM3 SPEF1 TRIP6 ABLIM1 TEK FERMT2
